# microtubule plus-end binding

Organism: Homo sapiens
Source: Harmonizome dataset GO Molecular Function Annotations
Set type: molecular function
Association: gene-molecular function associations from curated gene annotations
Measurement: association by literature curation

Interacting selectively and non-covalently with the plus end of a microtubule. (Gene Ontology, GO_0051010)

Genes (11):
- CLASP2 (cytoplasmic linker associated protein 2)
- CLASP1 (cytoplasmic linker associated protein 1)
- DST (dystonin)
- KIF2C (kinesin family member 2C)
- MLPH (melanophilin)
- KIF18A (kinesin family member 18A)
- APC (APC regulator of Wnt signaling pathway)
- MAPRE1 (microtubule associated protein RP/EB family member 1)
- CLIP1 (CAP-Gly domain containing linker protein 1)
- CLIP2 (CAP-Gly domain containing linker protein 2)
- STIM1 (stromal interaction molecule 1)

Link: http://amigo.geneontology.org/amigo/term/GO:0051010
